Organism: Homo sapiens
Source: miEAA, miRWalk GO mature

microRNAs (34):
- hsa-miR-340-5p
- hsa-miR-625-5p
- hsa-miR-128-3p
- hsa-miR-542-3p
- hsa-miR-222-3p
- hsa-miR-130b-3p
- hsa-miR-296-3p
- hsa-miR-19b-3p
- hsa-miR-532-5p
- hsa-let-7b-5p
- hsa-miR-23b-3p
- hsa-miR-124-3p
- hsa-miR-98-5p
- hsa-miR-125b-5p
- hsa-let-7c-5p
- hsa-miR-181b-5p
- hsa-miR-423-5p
- hsa-miR-145-5p
- hsa-miR-148b-3p
- hsa-miR-1301-3p
- hsa-miR-328-3p
- hsa-miR-193b-3p
- hsa-miR-21-5p
- hsa-let-7e-5p
- hsa-miR-484
- hsa-miR-26b-5p
- hsa-miR-375-3p
- hsa-miR-30c-5p
- hsa-miR-223-3p
- hsa-miR-744-5p
- hsa-miR-16-5p
- hsa-miR-31-5p
- hsa-miR-103a-3p
- hsa-miR-92a-3p

microRNA set: GO0045663 positive regulation of myoblast differentiation
